# double-strand break repair via alternative nonhomologous end joining

Organism: Canis lupus familiaris
Source: Gene Ontology annotations
Aspect: biological process
Evidence codes: IBA biological aspect of ancestor; IEA electronic annotation

An instance of double-strand break repair via nonhomologous end joining that is independent of factors important for V(D)J recombination (as opposed to classical nonhomologous end joining). It often results in a deletion with microhomology (i.e. 5-25bp homology) at the repair junction. Among different subclasses of nonhomologous end joining (NHEJ), alternative NHEJ appears to play a significant role in the etiology of mutations that arise during cancer development and treatment.

Genes annotated directly (1):
- HMCES (5-hydroxymethylcytosine binding, ES cell specific): involved in, IBA; IEA

Genes annotated directly: involved in, IEA (4):
LIG3, PLK1, POLQ, TOPBP1

Identifier: GO:0097681
Synonyms: double-strand break repair via microhomology-mediated end joining
Parent terms: is a double-strand break repair via nonhomologous end joining
